Transcription factor: SALL1 (spalt like transcription factor 1)
Species: Homo sapiens
Database: ChEA3 tissue library, all tissues
Content: genes co-expressed with the factor in samples of this tissue

Co-expressed genes (300):
SOX2, SALL2, FZD7, LIN28A, LRRN1, FGFR1, RCOR2, TRIM71, VANGL2, RGMA, SEMA6A, LRIG1, TEAD2, CACNG7, QKI, IGF2BP1, SOX21, MYH10, PODXL, SALL3, NLGN4X, PTPRS, CECR2, IGF2BP3, GLDC,
HIP1, ADGRL2, GLI2, GPC4, PHC1, TRIM24, FGFBP3, VRTN, HES3, ZNF532, PTCH1, HNRNPA1, CACHD1, SLC7A3, NASP, ZNF423, SEPHS1, FRAS1, SMO, WSCD1, SFRP1, CBX2, CDK2AP1, NLGN2, PRTG,
MARCKSL1, PHLPP1, SLC16A1, AIF1L, CADM4, GPM6B, LLGL1, ANOS1, HMGA2, DNMT3B, PAICS, ZSCAN10, ENAH, HNRNPA0, CLDN6, NES, FZD2, LRP4, SP8, ETV1, RHBDL3, PSAT1, NCAN, RND2, FBN3,
SEPTIN2, LIN28B, PTPN13, CELF1, NTN1, TCF7L1, PLEKHA8, PSIP1, IGDCC3, TTYH1, DPYSL3, NT5DC2, CELSR2, SMARCC1, GPRC5B, FAM181B, SH3PXD2B, POU5F1, TCF12, ZMYM3, KIF1B, CDH2, IPO5, ROBO1, C13orf42,
BCL9, EXTL3, HNRNPA2B1, ILF3, KHDRBS1, AASS, TUBB, TET1, IDH1, POU3F3, PRDM14, PTPRZ1, PSRC1, GTF2IP4, ZIC5, CYP2S1, MTA3, USP44, TSPAN11, NEO1, QSER1, SLC1A3, PTPRD, HMGB3, LRP6,
SLIT1, RFTN2, CDC7, GREB1L, PCDHGC3, CBX5, LRRK1, KCNJ10, MPDZ, FIGNL2, WASF3, KLHL23, IRX2, PHC1P1, CHD7, ZIC3, ADCYAP1R1, XRCC5, MARCKS, L1TD1, DDR1, LGR4, FADS2, SINHCAF, ZNF462,
DCLK2, CNTFR, SOX9, MAGI1, FGFR2, SMOC1, PTPRG, ABI2, GLI3, SCRN1, BEND3, MEGF10, NONO, CSPG5, CNMD, TYRO3, ATP1B2, KDM1A, CSRP2, TMEFF1, SELENON, ABAT, TERF1, FZD3, CORO2B,
LOC102724560, APELA, FAM131B, AFDN, KLHDC8A, AUTS2, ALDH7A1, GRIK5, RBPMS2, HMGB1, BUB1, MSH2, ZNF69, DBN1, ARSDP1, GULP1, DPY19L3, ZBTB12, NLGN1, ARID3B, GJC1, TBC1D16, NPAS3, HMGCS1, EFNB2,
SLAIN1, ZFP42, CCND2, PLCG1, HACD3, ZIC2, DIPK1C, NAP1L1, MEST, PATZ1, TRIB2, OLFM2, ADAMTS7, TNRC6A, SSB, FIGN, ACVR2B, XPO1, NUDT21, RP11-576N17.3, GPT2, MAGED4B, B4GALNT4, NUCKS1, ARNT2,
SMARCD1, POU3F2, FERMT2, HHLA1, MYEF2, FMNL2, TMEM97, EFS, SEC11A, CBX1, SYNGAP1, NTRK2, GAREM2, TENM3, RAI14, ID4, IGF2BP2, PTMS, WWC2, TMEM132B, PCDH18, RCC2, CRISPLD1, EDNRB, BCAN,
CTBP2, SALL4, SKIDA1, PARP1, SH3BP4, HDAC2, PGAP1, ARMCX2, CD24, PHF6, POU2F1, SYT11, IGLON5, AKIRIN1, CBS, BCAT1, ABHD12B, SFRP2, NPM1, YWHAE, FAT3, GCSH, NIPSNAP1, HNRNPD, ADAMTS3,
DTX4, CKB, CRB2, MIR1915HG, WDHD1, NLGN3, SLC25A13, ADH5, SEPTIN11, CNN3, TMEM98, SDC3, HNRNPU, MID1, UGP2, SMARCA5, BUB1B, EPHA4, SMC3, PMP2, COL26A1, CGNL1, LDHB, PFN2, ZNF608
